GO term: positive regulation of hemoglobin biosynthetic process
Species: Danio rerio
Database: Gene Ontology annotations
Description: Any process that activates or increases the frequency, rate or extent of the chemical reactions and pathways resulting in the formation of hemoglobin, an oxygen carrying, conjugated protein containing four heme groups and globin.
Identifier: GO:0046985
Synonyms: positive regulation of haemoglobin biosynthesis; positive regulation of haemoglobin biosynthetic process; positive regulation of hemoglobin anabolism; positive regulation of hemoglobin biosynthesis; positive regulation of hemoglobin formation; positive regulation of hemoglobin synthesis
Parent terms: is a positive regulation of macromolecule biosynthetic process; is a regulation of hemoglobin biosynthetic process; is a positive regulation of protein metabolic process
Regulates: positively regulates hemoglobin biosynthetic process
Aspect: biological process
Evidence codes: ISS sequence or structural similarity

Genes annotated directly (1):
- abcb10 (ATP binding cassette subfamily B member 10): involved in, ISS
